GO term: nitronate monooxygenase activity
Species: Candidozyma auris
Database: Gene Ontology annotations
Description: Catalysis of the reaction: ethylnitronate + O2 = acetaldehyde + nitrite.
Identifier: GO:0018580
Synonyms: nitronate:oxygen 2-oxidoreductase (nitrite-forming) activity
Parent terms: is a oxidoreductase activity, acting on single donors with incorporation of molecular oxygen, incorporation of one atom of oxygen (internal monooxygenases or internal mixed function oxidases)
Aspect: molecular function
Evidence codes: IEA electronic annotation

Genes annotated directly (2):
- B9J08_002692: enables, IEA
- CJI97_002744: enables, IEA
